# PD129490

Organism: Homo sapiens
Source: Probes & Drugs

Targets (5):
- HTR3A (5-hydroxytryptamine receptor 3A): biochemical pActivity 6.11; cellular pActivity 6.11
- HTR3D (5-hydroxytryptamine receptor 3D): biochemical pActivity 6.11; cellular pActivity 6.11
- HTR3E (5-hydroxytryptamine receptor 3E): biochemical pActivity 6.11; cellular pActivity 6.11
- HTR3B (5-hydroxytryptamine receptor 3B): biochemical pActivity 6.11; cellular pActivity 6.11
- HTR3C (5-hydroxytryptamine receptor 3C): biochemical pActivity 6.11; cellular pActivity 6.11
